Set: inner CP in medial temporal-occipital cortex
Species: Homo sapiens
Database: Harmonizome dataset Allen Brain Atlas Prenatal Human Brain Tissue Gene Expression Profiles
Set type: tissue
Association: gene-tissue associations by differential expression of gene across tissues
Measurement: gene expression by microarray

High expression (1043):
TEC ING2 CCDC171 LRRC3C G6PC2 TCP1P3 RBMXL1 PLCL2 VTA1 CWC25 MUC5AC TXNL1 TOMM20 KIAA1586 EIF3E SUMO1P1 BAG5 LETMD1 DNAJC7 FBXO10 CNOT8 PDXDC1 NARS2 ZNF277 TEX55
TATDN1 LINC00294 ENOPH1 SLC39A6 ZNHIT3 HDIP1 FRG1BP MTMR3 SMPDL3A CSGALNACT2 RBM34 ARFGAP3 C3orf80 NNT KBTBD7 ZBTB49 HOXA11 GSTA4 UXS1 ZNF33B WDFY1 KRTAP26-1 SEC24D UBE2V2 GALK2
RBM45 MRPL45 ARF6 NME1 SLBP HNRNPH1 IER3IP1 PPHLN1 EWSR1 HMGCLL1 EIF4A1P4 EIF3B PHF14 B3GNT2 TCP1 PSMA1 LCOR GPR157 SUMO1 ZNF518B HSP90AB1 KLF11 SNW1 GPRIN3 PSMD6
EIF4BP3 PTGES3 LEMD3 ABCC1 OR5T3 CHMP5 NUDT10 MIR1-1HG HARS2 NPM1P39 LOC727983 NCOA4 RPL4 LCMT2 RAP2A TERT SMNDC1 PTP4A1 RTF1 TOMM70 SAV1 AFG3L2 ASAH1 PCMT1 TDRD3
GMPR2 ZFP1 OSTN PALB2 RHOT1 UBE2QL1 RMND5B ST6GAL1 CHL1 C17orf100 HEATR5B CAV3 XRN2 NXNL2 IFT52 EAPP CFDP1 PSMC5 BACH2 EML1 ANAPC13 SLC4A1AP FOXG1 MMADHC TSPAN13
EIF4A2 CLK1 ME2 EAF1 UNC50 MIOS LOC729317 IARS2 OXA1L PPM1G RTN1 NT5C3A HIKESHI PPIEL PELO OR6K3 NECAP1 RBM48 LYRM1 ZNF23 LOC647030 UBQLN4 MSANTD3 CAB39 PPP1R2B
MRS2 NCOA6 EIF4H STARD7-AS1 RASL11B TTC1 PDLIM7 SLC25A26 ST7-OT3 ZNF385B TAF1D RFXAP PEX13 WDR11 POTED GTF2E2 RNF113B PANK2 YIPF5 TIGD2 ACBD6 PITPNB NDUFB5 LPL ATP5F1A
SAMTOR POLR3F SLC6A15 C18ORF21 CCNC RNF113A BRPF3 ARMS2 PSMC6 SLC26A8 NUP160 KRTAP17-1 GEMIN2 CRBN CMPK1 ANKRD20A7P KRTAP9-3 TRNAU1AP ZSCAN32 LACTB DNAJC2 TBR1 RSL24D1P11 ZNF711 ZNF610
SMR3B LINC01559 MSL3B RNPS1P1 MRPS30 SIRT1 CAPRIN1 OR2L8 PSMB11 SSMEM1 MRFAP1L1 POLR1E ZPR1 SPG21 LINC02908 ABCE1 ICE1 LOC100418883 SLC25A30 TTC5 DIXDC1 ACAT1 NGDN SEMA3A SCRT2
SSBP2 PRMT3 EID2 LOC644563 CTCF ZNF514 NDEL1 ZNF749 RBM26 CDC16 THOC1 ST13 SF3B2 SNRPA1 GNAI3 TOP2B RBMX2 LTAP1 WDR75 C9orf40 RSL24D1 DYNC1I2 ZNF792 KLHL1 KYAT3
CBLB SCAND3 OR1A2 ZNF622 SPEM1 SELENOS TMED2 WDR72 ERMARD UBR3 WHR1B MARCHF7 ANAPC7 RAB1A PPP2R2A CCDC90B PITHD1 ZNF623 ANKMY2 IMMT BHLHE40 EIF2B4 SCD5 KLHL32 CYRIA
RAB28 PSPC1 ACTR3BP2 SARS1 GMFB LRRC37B CLK2 MATCAP2 CLK2P1 GTF2IRD1 CAMK4 UBA3 ATP6V1B2 RNASE9 MORF4 LOC100128416 COQ3 RPUSD4 NACA4P SARAF ZNF146 PAIP1 KIF2A CDC5L MYBPH
GPR21 UTP18 SBDS TRMT61B MMAA CTTNBP2NL SERPINI1 FBXO22 CYB5R4 HNRNPA2B1 OR5D16 FOXR2 RALGPS2 UBE2G1 PLEKHG6 DNTTIP2 FBXW2 KERA CEP170P1 NUCKS1 MAP10 BOD1L2 SLC35B3 C10orf88 ZNF695
VCPKMT CLVS1 OR52N5 LOC344382 TOMM5 LOC100288788 RRN3P1 CDC7 RPF2 FERMT2 MTOR TFDP1 EXOC4 LRRC63 ABRACL DCTN6 CPB1 ISCA1 EPB41L3 MBIP UTP6 DCP2 DMAC1 KHDC4 GIT2
KANSL2 EBAG9 CRYZL1 CEP63 ERLEC1P1 IL36RN ATIC TTC9 TAF9 ZNF230 SON NDUFAF6 DNAJB4 ZNF534 RLIM EIF3LP3 SPCS1 EPHA6 SDHB HNRNPLL TBC1D8 SLFN12L SDHAP1 GLE1 CHST15
EP300 BOD1 CCPG1 PRDX3 ZNF79 CNOT9 KLHL20 PAK5 PACC1 HIVEP2 ACTR10 DYNC1I2P1 PPIAP31 NCKAP1 BCL2 PDCD6IP EEF1A2 MTMR12 GPN3 DSTN EIF3L MYO9A ATP5PDP3 MAPKAPK5-AS1 SPDYE1
ACTR3B FBXO45 RPL32P3 SVBP NUDC CCT3 TRAPPC6B ACTG1P4 ITGB1BP1 PPA1 SPATA7 SLC35A3 TIMM22 ZNF581 FAM3C KCNU1 OR8G2P PHAX ARPC3P3 SURF6 GPR22 EXOG CYTIP STX6 IARS1
SKP1 POLR2B DDX19B WDR33 SH3GL3 THOC7 ZNF829 UBE2Q2 COPB1 HNRNPA1P35 TENT4B USP48 C1orf185 TUBBP6 INPP5E SLC30A9 CDH26 PRRC1 IGBP1 CCDC82 RIPPLY2 RBFA CLTA CAV1 AGTPBP1
SNIP1 MAP4K3 API5 COPS2 ZNF30 MTMR6 MDN1 JUP FER1L5 COG5 NSA2 ERGIC2 ZUP1 SLC35A5 PSMD13 PPIAP26 SDF2 TP53RK YARS1 TMSB4X KICS2 NAP1L4 CAPZA2 ERVMER34-1 MRFAP1
SNX7 NRG4 LOC643997 FABP7 AMN1 LINC01556 MGAT2 ZNF830 DPPA5 KMT5B ZNF844 LOC442517 KLHL23 NAV3 TSPO GRM3 FLJ40712 SHISA2 RGS6 HCCS SLC26A4-AS1 RAD50 POLG2 MED21 EPHA7
CCDC185 PCDHGC4 MALSU1 DND1P1 ATRX STX18 VAPA TCERG1 LGSN PAFAH1B2 PTPN1 TCF21 CEACAM16 FH RAB23 DYNC2LI1 PYM1 TAF5 OR2F1 DACT1 SNRNP27 NPR2 DPP4 STX12 LOC100130093
TSNAX NIPSNAP3B ZC3H15 RRN3 SCG5 MRPL3 DCTN2 MAGEH1 PIGU LOC100130507 G2E3 ATP2C1 VBP1 OCA2 LAMTOR3 TRIQK ATP6V1E1 MARK3 TSKU MTRES1 SH2D4A GORASP2 PDCD5 TRAPPC8 MRPS23
BEND6 ZNF420 CMAS HTATSF1 RCOR1 MTNR1A TTF1 CAGE1 PSMD14 GGH YIPF4 LOC284441 LOC401777 CETN3 MEGF9 MRPL39 FBXL4 KRTAP10-11 GLOD4 SERAC1 ZNF510 DOK5 EEF1AKMT2 FCRL3 GDPD1
LINC01061 SOWAHB ABHD17B TAF1 NOL11 AIMP2 TFG PRPF39 ARFGEF1 MPV17L LOC644422 GALNT13 FHIP1A BLZF1 SNX6 NGRN TIGAR NSDHL MARCHF4 SGPP1 FEZ2 MRPL18 ATP5F1C SWT1 DDX55
NACA RNASEH1 CDC123 SRP54 HMGB3P22 PRKAR1A IHO1 DEFB118 SH3BGR NEXMIF ADGRG2 ZNF137P CDK12 IST1 DHX9 PAK1 SUCLA2 SIGIRR PJA2 PAEP ZMYM2 TM2D2 FRG2 EPSTI1 EIF4A1
PPIL6 LOC284412 PTPRK CAPN7 CHM NBPF4 PWP1 KCTD19 ALS2 PEX3 TFAMP1 EIF5AL1 PEX5 RBM6 OR4C45 GPR151 CNPPD1 C1D UBLCP1 CRY1 CSNK1D RAB40B METTL23 KLHL14 SMAD2
SDHCP2 MGC16142 CPOX ZNF839 ZFAND1 ZNF418 LTV1 COMMD8 NOPCHAP1 PTGES TRMT11 EIF2S3 ANLN SLC35E4 PCDHB10 PLAAT5 ATP6AP2 MYLIP TUSC3 PTPN2 DCLRE1B ATPAF1 TRPV4 GNE LRRC40
PPP2R2B TTC27 BZW1 IFNG SRSF1 PAK2 THBS1 DDX5 ZNF674 NRAS VPS45 MTFR1L TNS4 KLF10 SIGLEC1 C1QL3 TIGD7 COPS5 PALS2 AMACR ZNF283 THUMPD1 ABCA2 GNPAT COA7
SRP9 PPFIBP1 ZBTB18 TRPC4 GTF2A2 MINPP1 POTEA AQP8 NACA2 LOC100129478 CCDC146 COPS3 FAM184B NAA30 CLPTM1 SHTN1 USP14 C1DP3 ABI2 EIF2B1 GAGE12J CCT5 NEUROD6 DYNLRB1 SMC3
BCLAF1 NLRP8 ADGRG6 ATP6V1D HTR3D RBMXL3 TAS2R14 OR2AK2 LOC100129321 OR1G1 BHLHE23 TTC33 TNNI3K LINC03122 RXYLT1 KIAA0753 CDR1 FLJ20518 UBE2B FAM50B IWS1 LEO1 RYR2 ATP6V1H RSRC2
GID4 ACAD8 MOCS3 GPAT4 GRPEL2 TRIAP1 POLB SLK SOBP HNRNPKP3 USO1 TLE4 MAPK6 ETFRF1 ANAPC4 MTERF3 DTNB RYR3 ERLEC1 MCFD2 CAV2 UPF2 TDG UBA2 C4orf36
SMG1P2 DNMT3L BRDT RIOK1 ZNF26 KRABD4 TAOK3 ZNF333 LOC392352 SH2D4B KLHL8 SEC24B CEP76 TYR MIR4453HG ZNG1F PGD NHEJ1 C7orf25 NARS1 WDR26 MSLNL OR5AC2 PIK3CB CTC1
AKR1C4 NOAZFP GAGE6 RUNX1T1 DRC9 LUC7L PPP1R2 MAGEF1 CEP135 TINAG GGNBP2 TAX1BP3 VRK2 SLC10A3 TANC2 BCAS2 HAUS1 RAB5A PSMA3 KLF17P1 KLHL7 ZC3H4 VPS26A COQ2 POTEKP
AKT3 HTRA4 LOC93622 ERCC3 TOR1B MACO1 OR8K5 CDHR3 UBAC1 ALG9 GML MTIF2 PCSK9 VMA22 KPNA5 ZNF569 PHACTR3 SSBP3 RCBTB2 KIRREL3-AS3 TMEM71 APTX CFL1 ARID4A CNTD1
LOC401052 RASGRP4 HNRNPA1P33 NPR3 ZNF840P MED7 MORF4L1 ZNF530 WDSUB1 UTP25 CLP1 TADA1 USP46 PTPN12 MTPAP TP53BP2 RGS2 AGTR1 TXNDC9 FNDC8 KCNH2 GFM1 PAXIP1-AS2 VN1R10P TNNT3
GSKIP ADD2 LGALSL TAF1L TMEM214 GNB5 ZPBP2 BTBD1 TET3 DLD HTR2B AMZ2 NR1H4 RAD17 HMGN4 SSX2IP ZNF485 NAP1L3 FAM161B PTEN ATP5F1B CDK13 EPRS1 SLITRK5 PEX5L
ATXN10 PSME3 LOC646127 LOC100130331 DCAF4L2 ZNF583 YEATS4 TEX12 MLF2 NAPA PRKAB2 UBA5 HNRNPF TM2D3 EPHX4 TRIM32 TRIM23 SNAP25 GON7 CBLL1 OR10A5 TRAF6 ARMC1 LINC00667 THUMPD3
CTR9 SPACA1 AHCTF1 PPAT BRD4 ADPRHL1 PGRMC1 PRICKLE2 DCAF6 PPP1R7 OR51T1 AP1AR LOC728327 SLC5A8 OR2AE1 CSNK1A1L MAP2K1 TNPO3 PIK3R1 WNT5B FAM171B DNAJB9 C9 PICALM EIF4B
DEDD2 ZNF281 POLR1B OSBP EXOSC7 GTF3C4 EXOC3L4 FRMPD4 HHIPL1 C1QBP DRD3 RFC3 VIPAS39 EXD2 FOXN3-AS2 OR1S2 LEMD2 SLC25A12 LOC388248 PPFIA2 DSG1 AZU1 KRTAP3-3 NDFIP1 MYL2
PTP4A2 FAM25C GSPT1 FRG1 SBNO1 NEDD9 ST13P1 CD1D CNOT7 NR6A1 CAND1 BUD31 TTC13 TSC22D3 MITD1 TVP23C ZKSCAN4 RIF1 CUL2 CEP68 UFD1 PRPF18 ASPRV1 ATR MAGOHB
UTP3 NOP56P2 GTF3C1 RPL23AP32 NTNG2 ABHD2 SUGT1P1 FLJ32154 ABHD18 C1orf216 PDCD2L ZNF12 SETD6 ZNF836 RAPGEFL1 USP2 C4orf46 RHNO1 SLFN5 SHLD2 VWA5B2 PELI2 LOC440180 TMPRSS13 HSPG2
NXPE3 ADIPOQ FRK STK31 CDK7 ZNF669 ANKH MAGEE2 KLHDC2 ARMH4 ZNF808 PIK3CA OR56B1 ZNF565 ACTN2 RNF20 CYP1B1-AS1 PODXL2

Low expression (548):
ANKRD9, LRRN1, TUSC2, TSPAN12, HBM, NFKB1, CLCN5, PNP, COQ5, ITGA7, SMAD6, FHOD1, SMO, ACADVL, ZNF114, N4BP2, NFE2, SLC2A8, GPX7, GARRE1, ALAS2, FBXL13, SPAG5, SLC25A37, MEIS3P1,
CRYL1, ROM1, ATP6AP1L, ZNF219, HSPB2, COLEC12, SHC2, HACL2, NES, CBL, MGA, OAZ3, PNKD, C1orf122, TRAM2-AS1, HBG1, SPRY4, LOC100288798, LTBR, NRARP, DPP7, TMEM51, CDHR1, EPHX2, PPP1R3C,
FGF2, RANGRF, HBB, KAT2B, HEPH, RDH10, NR3C2, LITAF, MBNL1, PPIP5K2, SEPHS1, FAM110C, PLEKHA4, TMEM129, FASTK, HBBP1, KCNE5, NUP210, WWC3, CHKA, TIMCC, PSMB10, COG7, CA8, RECK,
LDLR, LMNA, TACC1, CISD3, INPPL1, ACOT13, RILP, PALD1, EGFLAM, CD248, FIGNL2, PPP1R3B, PEX19, DZIP1, PRSS30P, ZFP90, LOC344593, FCER1A, SPACDR, ITGB4, PDLIM5, PLA2G4E, TTC8, TP53TG1, RASSF3,
SNX8, CFAP410, VGLL3, TAP1, IFI27L1, TMTC2, PCYT1A, NABP2, LOC283683, TCF7L1, IFT25, C2orf92, PDE3B, HSD17B8, RFTN1, PCCA, MXRA8, TMEM165, TYW3, NAT1, DHRSX, KLRG1, LOC100289361, SEMA5B, HBG2,
MAP7D3, IGDCC4, SUMF2, CCL21, AHSP, RNF144B, ELMOD3, ARAP2, NMB, ZCCHC3, ODAD1, ATP1A2, CYP20A1, ESRP1, NDUFAF8, INAVA, ITPRID2, NPTX2, ANXA6, WWTR1, SRC, PHYH, S100A6, PGAP3, DDIT4,
TAS2R50, DUSP16, NPEPL1, LOC645166, VAMP5, PDGFB, DDAH1, ZNRF3, FOXN3-AS1, CHST14, ZFAND4, SEC61B, MOCS1, FKBP15, PLEKHG3, PDIA4, LCAT, NR2C1, ADAM17, COL5A1, SOX1, CIB1, REPIN1, MT1M, TMEM196,
PTTG1IP, HRK, ADAMTS14, CHEK2, STK33, VSTM4, TMEM229A, LOC642441, TPR, CALD1, VSTM1, NKD1, DENND1C, PLAU, SNTB2, SLC25A13, S100A13, LGALS1, TNFRSF12A, TIMM50, TMEM141, BAMBI, H2AX, NTN1, ZDHHC12,
LTK, SPEN-AS1, FKBP9, UQCC5, MAP2K3, CBR3, ARHGEF40, HIF1AN, E2F1, ASXL2, TACC3, HBA2, MYH7, CAPS2, BBS4, RBM43, SUSD2, FBLN7, DCXR, MTAP, TMEM184C, EMC9, LGALS3BP, CASP9, ARSF,
QRFP, REEP3, DPM3, PCBD1, CCNY, CACNA1F, GLO1, C2orf72, TPD52L1, DTNA, ENTREP1, DNAH11, FZD10-AS1, FKBP10, NOXA1, PSME2, HBD, SPMIP4, ATE1, SPOCK2, SLC52A3, PMP22, EPAS1, CCDC160, MIR1915HG,
EEIG1, CLDND1, CENPM, C16orf86, TMEM86B, CIT, POMGNT1, DBT, CRABP2, CYB5A, TSHZ1, TSC22D4, GREB1, STEAP3, PHACTR2, TIGD4, ISG15, RBMS2, ALDH16A1, CHCHD1, ARSL, OR6K2, FAM167A, ASPG, ZIC4,
APLP2, COX5B, PRAG1, ZIC2, RTL5, PLB1, SLC25A3, SLC40A1, GPR137, THSD4, BLVRB, TXNDC2, DTYMK, DPY19L4, FBXL7, ONECUT2, RNF141, ADAM6, BORCS8, MIR9-1HG, PPP1R3G, ANKRD29, NR0B2, ENKD1, PNPT1,
DHRS4L1, FAM86B1, RTL1, RNASEH2C, DNASE1L1, ZMAT3, TREX1, RHPN1, DDR2, FAM53C, DPH3, SUGT1P4-STRA6LP-CCDC180, STAP2, CITED1, NSUN7, RDM1, ISOC2, CPNE8, NDUFA7, GSTK1, CRYAB, PDE8A, PPARA, MIMS2, ECI2,
RASL12, ADAM9, SSNA1, S1PR1, SLC25A10, MXRA7, AGFG2, TRPV2, LIPH, PSKH1, MICOS10, GDE1, PAPSS2, GLYATL1, TNFRSF6B, ZBTB11-AS1, ECI1, SLC7A7, LOXL1, TOM1L1, PSRC1, PGA3, NDUFA2, ZFAND3, UBAP1L,
TMEM100, ZKSCAN8P1, DENND2A, MX1, PTH1R, THBS3, ST7-AS1, KEAP1, ZNF490, PRKCQ-AS1, CHRNA7, FOXJ1, TRPS1, ACTN1, IGSF11, THEM4, TSLIG1, ATG10, CCDC150, FZD10, FBXO2, LOC100288908, PTAR1, ATRAID, DNMBP,
WBP1, HHIP-AS1, CREB3L2, MLH1, NUPR1, HBE1, FGF1, TBX6, METTL21A, BAG3, ASL, FAM120C, MIGA2, KIF15, NFKBIZ, WLS, RIPK1, KIAA0319L, CSF2RB, NBPF15, LYPD1, SYCE1L, SULT1B1, ANGPTL2, PREX1,
RANBP10, VSX1, TNFSF11, P3H1, TGM1, WDFY3-AS2, ARHGAP19, TMEM95, NOTCH1, TNFRSF19, PCDH20, SLC25A39, TRIM29, LMNTD2, FKRP, RMDN1, GAL, AGTRAP, FLVCR1-DT, APBB2, ZNF662, PLSCR4, ALDH7A1, KRT10-AS1, HSPB1,
PHF19, GZF1, METRN, MRPL23, ULK4, TTC12, NLRX1, CHID1, SLC1A3, HIGD1B, SLC22A1, TMEM41A, F13A1, RACGAP1, CD44, RECQL4, C1orf198, SMC2, TMEM42, DBI, PARP8, MFSD2A, CPXM1, HMG20B, PAQR8,
PDCD4-AS1, SMG7, SYT17, TCF7L2, CHEK2P2, KCTD16, PPIC, LAMTOR4, MT1H, NKAPP1, PADI4, MUC16, ZCCHC24, POFUT2, RTCB, ACSF2, EFCAB14, MMD2, URB1-DT, AMFR, LRRC25, LINC00886, SCUBE2, ATP13A5, MTLN,
AIF1L, MAU2, IQSEC1, MT1L, RPP25L, GALNT2, FGD5, CD9, P2RY14, MDK, CEBPD, SIDT1, NBPF8, GCKR, MYOF, HTRA3, OR2T12, MIR99AHG, BTN3A3, MT1X, PXDC1, NPCDR1, CYP39A1, YAP1, SDF2L1,
SLC43A3, NDUFB10, MYOM1, PF4V1, PEAK1, OGFOD2, SMIM3, MOB3C, EFCAB11, KCNJ3, MT1G, BMP6, CDC6, DNAJC4, CAT, ERCC2, SPECC1, TRIM74, HOXB7, GYG2, OAS3, TIMCCP1, ASF1B, DUSP15, SGSH,
GLDC, MPHOSPH8, LAMA1, ATP5PF, RSPO4, SLC25A43, LHFPL2, OVOL3, TOM1, ZNHIT6, PPP1R14A, AURKA, ROMO1, CPPED1, FNDC3A, ZDHHC24, LRP10, SLC39A8, CMC4, IFI27L2, EFEMP2, NDUFAF7, LIMS1
